Organism: Mus musculus
Source: miEAA, GO Annotations indirect mature

microRNAs (31):
mmu-let-7b-5p, mmu-miR-1264-3p, mmu-miR-136-5p, mmu-miR-149-5p, mmu-miR-15a-5p, mmu-miR-181a-5p, mmu-miR-185-5p, mmu-miR-203-3p, mmu-miR-223-3p, mmu-miR-24-3p, mmu-miR-297a-5p, mmu-miR-324-3p, mmu-miR-329-3p, mmu-miR-3473a, mmu-miR-34b-5p, mmu-miR-362-3p, mmu-miR-425-5p, mmu-miR-466f-3p, mmu-miR-466i-3p, mmu-miR-466m-3p, mmu-miR-466o-3p, mmu-miR-467f, mmu-miR-5125, mmu-miR-669f-3p, mmu-miR-692,
mmu-miR-7a-1-3p, mmu-miR-7a-2-3p, mmu-miR-7b-5p, mmu-miR-876-5p, mmu-miR-882, mmu-miR-9-5p

microRNA set: spectrin (GO:0008091)
